infectioninflammation
Homo sapiens, Harmonizome dataset GeneRIF Biological Term Annotations

Set type: biological term
Association: gene-biological term associations from literature-supported statements describing functions of genes
Measurement: association by literature curation

Genes (9):
- RBP4 (retinol binding protein 4)
- CCL20 (C-C motif chemokine ligand 20)
- PTX3 (pentraxin 3)
- RETN (resistin)
- CFB (complement factor B)
- S100B (S100 calcium binding protein B)
- CD38 (CD38 molecule)
- PRAME (PRAME nuclear receptor transcriptional regulator)
- CXCL13 (C-X-C motif chemokine ligand 13)
